Organism: Homo sapiens
Source: miEAA, GO Annotations indirect mature

microRNAs (9):
hsa-miR-3190-5p, hsa-miR-6801-5p, hsa-miR-4786-5p, hsa-miR-335-5p, hsa-miR-3926, hsa-miR-4738-3p, hsa-miR-548s, hsa-miR-6849-3p, hsa-miR-3675-3p

microRNA set: histone H3R2 arginine deiminase activity (GO:0140795)
